Glutathione s-transferases (GST)
Drosophila melanogaster, FlyBase gene groups

Identifier: FBgg0000077
Parent terms: subgroup of Alkyl or aryl (non-methyl) transferases (AAT)
Child terms with annotated genes: Microsomal glutathione s-transferases (GST-MC) (3); Soluble glutathione s-transferases (GST-C) (35)

Microsomal glutathione s-transferases (GST-MC) (3):
- CG33178 (uncharacterized protein)
- Mgstl (Microsomal glutathione S-transferase-like)
- CG33177 (uncharacterized protein)

Soluble glutathione s-transferases (GST-C) (35):
- gfzf (GST-containing FLYWCH zinc-finger protein)
- GstD1 (Glutathione S transferase D1)
- GstD10 (Glutathione S transferase D10)
- GstD11 (Glutathione S transferase D11)
- GstD2 (Glutathione S transferase D2)
- GstD4 (Glutathione S transferase D4)
- GstD5 (Glutathione S transferase D5)
- GstD6 (Glutathione S transferase D6)
- GstD7 (Glutathione S transferase D7)
- GstD8 (Glutathione S transferase D8)
- GstD9 (Glutathione S transferase D9)
- GstE1 (Glutathione S transferase E1)
- GstE10 (Glutathione S transferase E10)
- GstE11 (Glutathione S transferase E11)
- GstE12 (Glutathione S transferase E12)
- GstE13 (Glutathione S transferase E13)
- GstE14 (Glutathione S transferase E14)
- GstE2 (Glutathione S transferase E2)
- GstE3 (Glutathione S transferase E3)
- GstE4 (Glutathione S transferase E4)
- GstE5 (Glutathione S transferase E5)
- GstE6 (Glutathione S transferase E6)
- GstE7 (Glutathione S transferase E7)
- GstE8 (Glutathione S transferase E8)
- GstE9 (Glutathione S transferase E9)
- GstO1 (Glutathione S transferase O1)
- GstO2 (Glutathione S transferase O2)
- GstO3 (Glutathione S transferase O3)
- GstS1 (Glutathione S transferase S1)
- GstT1 (Glutathione S transferase T1)
- GstT2 (Glutathione S transferase T2)
- GstT3 (Glutathione S transferase T3)
- GstZ1 (Glutathione S transferase Z1)
- GstZ2 (Glutathione S transferase Z2)
- se (sepia)
